Fibromuscular dysplasia
Homo sapiens, Enrichr library Rare Diseases AutoRIF ARCHS4 Predictions

Set type: genes associated with a disease
Resource: https://amp.pharm.mssm.edu/geneshot/

Genes (200):
ABCC1, ABCD1, ABL1, ACIN1, ACTN1, ACTN4, ADD1, ADGRA2, AHNAK, AKT1, ANAPC2, ANKRD52, ANO6, ANXA11, ANXA6, ARAP1, ARHGAP31, ARHGEF11, ARHGEF17, ARHGEF2, ATP2B4, ATRN, ATXN7L3, C1R, C1RL,
C1S, CAPNS1, CD81, CDC42BPB, CHPF2, CIC, CLCN7, CLPTM1, CMTR1, CNOT12, COL16A1, COL18A1, COL4A2, COL5A1, CRTAP, CTDSP1, CTDSP2, DENND5A, DNM2, ECE1, EFEMP2, EHBP1L1, EHD2, EMILIN1, EML3,
ENG, EPAS1, ERF, EVC, FBRS, FKBP10, FLII, FLNA, FNDC3B, FOSL2, FURIN, GAA, GAK, GANAB, GNAI2, GNS, GPR107, GRINA, GRN, H6PD, HDAC7, HDLBP, HEG1, HTT, IGF2R,
IL13RA1, INF2, INPPL1, ISY1-RAB43, ITGB5, KDM5C, KHNYN, LAMB1, LAMB2, LAMC1, LAMP1, LASP1, LENG8, LRP1, LRP10, MAN2B1, MAN2C1, MAPKAPK2, MGAT1, MGAT4B, MINK1, MMP14, MOGS, MPRIP, MRC2,
MVP, MXRA8, MYH9, MYO1C, MYO9B, NACC2, NAGLU, NCOR2, NDST1, NFE2L1, NIBAN2, NID1, NOP9, NOTCH2, NPLOC4, NUCB1, OGFR, P4HB, PACS1, PACSIN2, PBX2, PDGFRB, PHRF1, PICALM, PIEZO1,
PLEKHM2, PLXNB2, PLXND1, PNPLA6, POFUT2, PPP1R12C, PPP1R9B, PPP6R2, PRKACA, PTPN23, PXDC1, RAB11FIP5, RAB35, RAB5C, RAPGEF1, REXO1, RP11-958N24.1, RRBP1, RUSF1, RXRA, SBF1, SBNO2, SCAF1, SDF4, SEC61A1,
SELENON, SEPTIN9, SH3BP5L, SH3PXD2A, SIRPA, SKI, SLC12A4, SLC38A10, SLC39A7, SLC4A2, SNX33, SNX9, SPTBN1, SRRM2, STAT6, SUN2, SUPT6H, SZRD1, TAOK2, TBC1D2B, TBC1D9B, TEP1, TFE3, TGFBR2, TGOLN2,
TIMP2, TLN1, TMBIM1, TMEM127, TMEM259, TMEM63B, TNFRSF1A, TNS3, TPCN1, TPM4, TRAPPC10, TRIO, TRIP12, TTYH3, UBR4, UPF1, WDR1, WDR81, WDTC1, ZC3H7B, ZDHHC5, ZNF592, ZNF865, ZSWIM8, ZYX
